GLRA3 (Homo sapiens): relations recorded in curated interaction databases

GLRA3 interacts with AIFM1 (IntAct/BioGRID) [PMID 30021884]; CBX6 (BioGRID) [PMID 33961781]; E2F1 (BIND) [PMID 12808131]; FGG (BioGRID) [PMID 33961781]; GABRB3 (BioGRID) [PMID 33961781]; GCNT3 (BioGRID) [PMID 33961781]; GLRB (BioGRID) [PMID 33961781]; KCTD17 (BioGRID) [PMID 33961781]; KCTD2 (IntAct/BioGRID) [PMID 28514442, 33961781]; MAX (BIND) [PMID 12808131]; MYC (BIND) [PMID 12808131]; TBL2 (BioGRID) [PMID 33961781].
GLRA3 is in a complex with GLRB (IntAct) [PMID 14681455, 35526563, 36016557].